chemical synaptic transmission (GO:0007268)
Rattus norvegicus, miEAA, GO Annotations indirect mature

microRNAs (13):
- rno-miR-34a-5p
- rno-miR-7a-5p
- rno-miR-181a-5p
- rno-miR-30e-5p
- rno-miR-139-5p
- rno-miR-195-5p
- rno-miR-92a-3p
- rno-miR-29a-3p
- rno-miR-29c-3p
- rno-miR-132-3p
- rno-miR-200a-3p
- rno-miR-29b-3p
- rno-miR-327
